# NADPH phosphatase activity

Organism: Gallus gallus
Source: Gene Ontology annotations
Aspect: molecular function
Evidence codes: IEA electronic annotation

Catalysis of the reaction: NADPH + H2O = NADH + hydrogenphosphate.

Genes annotated directly (1):
- NOCT (nocturnin): enables, IEA

Identifier: GO:0102757
Parent terms: is a phosphatase activity
